GO term: thiamine pyrophosphate transmembrane transporter activity
Species: Gallus gallus
Database: Gene Ontology annotations
Description: Enables the transfer of thiamine pyrophosphate a substance from one side of a membrane to the other.
Identifier: GO:0090422
Synonyms: thiamine diphosphate transporter activity
Parent terms: is a thiamine transmembrane transporter activity; is a organophosphate ester transmembrane transporter activity; is a quaternary ammonium group transmembrane transporter activity
Aspect: molecular function
Evidence codes: IBA biological aspect of ancestor; IEA electronic annotation

Genes annotated directly (1):
- SLC25A19 (solute carrier family 25 member 19): enables, IBA; IEA
